# Ufd1

Organism: Mus musculus
Source: miEAA, miRTarBase mature

microRNAs (8):
- mmu-miR-1195
- mmu-miR-1199-5p
- mmu-miR-188-5p
- mmu-miR-298-5p
- mmu-miR-3089-5p
- mmu-miR-363-5p
- mmu-miR-709
- mmu-miR-876-5p
